# EZH2 27294783 Chip-Seq ESCs Mouse

Organism: Mus musculus
Source: Enrichr library ChEA 2022
Set type: target genes near binding peaks of a transcription factor in ChIP experiments
Resource: https://maayanlab.cloud/chea3/

Genes (1649):
Aatf, Aatk, Abca5, Abcc3, Abtb2, Ace, Ccr10, Acot12, Acr, Acta1, Acvrl1, Adam11, Adam33, Adamts2, Adamts20, Adamts1, Adamtsl5, Adcy1, Adcy2, Adcy5, Adcy6, Adcy7, Adcy8, Adcyap1, Adm,
Adora1, Adora2a, Adora2b, Adra1a, Adra1b, Adra1d, Adra2a, Agap2, Agrp, Agtpbp1, Aicda, Alcam, Aldh1a3, Aldh9a1, Alox12, Alox15, Mak, Alx1, Alx3, Alx4, Amn, Amz2, Angpt1, Ank1, Ankrd33b,
Ankrd34a, Ankrd44, Ankrd53, Ankrd69, Ano7, Ano8, Ap1s3, Ap3b2, Ap3m2, Apba2, Apbb1ip, Apc2, Apeh, Aplf, Aqp6, Ar, Arf1, Arfgef1, Arhgap24, Arhgap29, Arhgap33, Arhgap36, Arhgap9, Arhgdig, Arhgef16,
Arhgef17, Arhgef19, Arhgef7, Artn, Arx, Asb18, Ascl1, Aspdh, Ass1, Astn2, Asxl3, Atf3, Atg9b, Atoh1, Atoh7, Atp12a, Atp4a, Atp6v1f, Atp8b1, Auts2, Avp, B3gat1, B3gat2, B3gnt4, B3gnt6,
B3gnt9, B4galnt2, Bace2, Bach2, Bag2, Bahd1, Barhl1, Barhl2, Barx1, Batf3, Baz1a, Bcas1, Bcl11a, Bcl11b, Bcl2, Bcl2l11, Bcl6b, Bcor, Bcr, Bdnf, Begain, Bend4, Bend6, Best2, Best3,
Bhlha9, Bhlhe22, Bicc1, Bloc1s3, Bmi1, Bmp1, Bmp6, Bmp7, Boll, Bsx, Btbd17, C1ql1, C1ql2, C1ql3, C1ql4, C1qtnf4, C2cd4d, Cables1, Cabp7, Cacna1c, Cacna1d, Cacna1g, Cacna1i, Cacna1s, Cacna2d2,
Cacna2d3, Cacnb3, Cacng4, Cacng6, Cadm2, Cadm3, Cadps, Calb2, Calcoco1, Calcr, Caln1, Camk4, Camkk1, Camkv, Camta1, Card10, Casp8, Casz1, Cav1, Cbfb, Cbln1, Cbx2, Cbx4, Cbx8, Ccdc102a,
Ccdc110, Ccdc14, Ccdc69, Ccdc85a, Ccdc85c, Ccnd2, Ccno, Ccnt2, Cd276, Cd72, Cd82, Cd83, Cdc37, Cdh11, Cdh2, Cdh20, Cdh22, Cdh23, Cdh3, Cdh7, Cdh8, Cdk3, Cdk5r1, Cdk5r2, Cdkn1c,
Cdkn2a, Cdkn2aip, Cdkn2c, Cdx2, Celf2, Celf4, Celsr2, Cerk, Cfap263, Cgn, Cgrrf1, Chadl, Chd3, Chrd, Chrm3, Chrm4, Chrna5, Chst11, Chst2, Chst3, Cilp2, Cimap1b, Cited4, Ckm, Cldn23,
Cldn7, Clec14a, Clec2l, Clic6, Cnih3, Cnnm1, Cntnap1, Coch, Col13a1, Col14a1, Col19a1, Col23a1, Col2a1, Col3a1, Col4a1, Col5a1, Col8a2, Colec12, Coro2a, Cpne5, Crb2, Crct1, Creb3l1, Creg2, Crhr1,
Crhr2, Crim1, Crlf1, Crmp1, Cry1, Cryba2, Crybb3, Csmd1, Csmd3, Cxcl12, Cxcl16, Cxcr4, Cxxc4, Cygb, Cyp1b1, Cyp26a1, Cyp26b1, Cyp26c1, Cyp46a1, Cys1, Dach1, Dact1, Dbn1, Dbx1, Dctn3,
Ddit4, Ddit4l, Ddn, Ddr1, Ddx50, Des, Dgat1, Dgkd, Dgkh, Dhh, Dio3, Dlg4, Dlk1, Dlk2, Dll1, Dll4, Dlx1, Dlx2, Dlx3, Dlx4, Dlx5, Dlx6, Dmbx1, Dmrt2, Dmrt3,
Dmrta2, Dmrtb1, Dmwd, Dnajb9, Dnajc22, Dner, Dnm3, Doc2a, Doc2b, Dock10, Dok6, Dok7, Dpf3, Dpp10, Dppa3, Dpys, Drc4, Drd4, Dscam, Dsp, Dtx1, Dtx4, Duox1, Duoxa1, Duoxa2,
Dusp15, Dusp4, Dusp8, Dusp9, Dysf, Ebf1, Ebf2, Ecel1, Edn1, Edn2, Ednrb, Eef1a2, Efcab6, Efhd1, Efna2, Efna3, Efna5, Efnb2, Efr3b, Egflam, Egfr, Egln3, Egr2, Egr3, Ehd2,
Eif3f, Elf2, Elfn1, Elfn2, Elmod1, Elovl3, Emid1, Emilin3, Emx1, Emx2, En1, En2, Eomes, Epas1, Hlf, Epha10, Epha3, Epha6, Epha7, Epha8, Ephb1, Epn3, Epor, Erap1, Erbb4, Ercc1,
Espn, Esrp1, Esrrg, Esx1, Etnk2, Ets1, Evpl, Evx1, Evx2, Eya4, F3, F9, Faah, Faim, Fam107a, Fam110c, Fam131b, Fam135a, Fam163a, Fam167a, Fam171a2, Fam184a, Fam20a, Fam43b, Fam50b,
Fam78a, Fam78b, Farp1, Fastkd5, Fat1, Fbll1, Fbln5, Fbln7, Fbn2, Fbxl2, Fbxo41, Fbxw4, Fcgbp, Fcrlb, Fev, Fezf1, Fezf2, Ffar2, Fgd5, Fgf16, Fgf18, Fgf23, Fgf6, Fgf8, Fgf9,
Fgfr1, Fgfr2, Fgfr3, Fgfrl1, Fhl2, Figla, Fign, Fli1, Flnc, Flrt2, Flt4, Fndc5, Fnta, Fos, Fosl2, Foxa1, Foxa2, Foxb1, Foxb2, Foxc1, Foxc2, Foxd1, Foxd2, Foxd3, Foxd4,
Foxe1, Foxf2, Foxg1, Foxj1, Foxl1, Foxl2, Foxn4, Foxo6, Foxp2, Fpr2, Frat2, Frzb, Fst, Fstl4, Fzd2, Fzd3, Fzd6, Fzd7, Fzd9, Gab1, Gabbr2, Gabrb1, Gabrb3, Gabrr1, Gad1,
Gad2, Gadd45g, Gal3st1, Gal3st3, Galnt12, Galnt6, Galr2, Galr3, Gas1, Gas2l2, Gata2, Gata3, Gata4, Gata6, Gbx2, Gcgr, Gch1, Gdf10, Gdf5, Gdf6, Gdf7, Gdnf, Gdpd5, Gfap, Gfra1,
Gfra2, Gfra4, Ggn, Ghr, Gimap5, Gins2, Gipc3, Gja3, Gjb2, Gjc2, Gli3, Glis3, Gmppa, Gnas, Gnat1, Gnaz, Gng4, Gng8, Gns, Golim4, Gp1bb, Gp5, Gpc1, Gpc5, Gpc6,
Gpr150, Gpr158, Gpr161, Gpr26, Gpr37, Gpr45, Gpr6, Gpr63, Gpr68, Gprc5c, Gprin1, Grb10, Grhl2, Gria2, Grid1, Grid2, Grid2ip, Grik1, Grik2, Grin2a, Grin2b, Grin2c, Grin3b, Grip1, Grm1,
Grm2, Grm4, Grm6, Grm7, Grm8, Grn, Grwd1, Gsc, Gsc2, Gsta4, Gsx1, Ngb, Guca1a, H6pd, Hand1, Hand2, Hapln2, Hapln4, Has1, Has2, Hcn1, Hcn4, Hebp2, Hecw1, Hecw2,
Helt, Hes2, Hes3, Hes5, Hes6, Hes7, Hey1, Hey2, Heyl, Hhat, Hhipl1, Hic1, Hivep2, Hlx, Hmx1, Hmx2, Hmx3, Hnf1b, Cpd, Hoxa1, Hoxa11, Hoxa13, Hoxa2, Hoxa4, Hoxa5,
Hoxa7, Hoxa9, Hoxb1, Hoxb13, Hoxb2, Hoxb3, Hoxb4, Hoxb5, Hoxb6, Hoxb7, Hoxb8, Hoxb9, Hoxc10, Hoxc11, Hoxc13, Hoxc4, Hoxc5, Hoxc6, Hoxc8, Hoxc9, Hoxd1, Hoxd10, Hoxd11, Hoxd12, Hoxd13,
Hoxd3, Hoxd4, Hoxd8, Hoxd9, Hp, Hpcal1, Hpdl, Hpn, Hpse2, Hr, Hrk, Hs3st3b1, Hs3st5, Hs3st6, Hs6st3, Hsd17b1, Hsf4, Hsf5, Hspa1a, Hspa1b, Hspa2, Hspb1, Hspb3, Htr1d, Htr7,
Htra4, Icam5, Id2, Ier5, Igdcc3, Igf1, Igf2bp2, Igfbp3, Igfbp4, Igfbp5, Igfbp6, Iglon5, Ihh, Ikzf1, Ikzf3, Il10rb, Il11, Il12rb1, Il13, Il17d, Il1rap, Il1rapl2, Il1rl2, Il24, Impdh1,
Ina, Inf2, Inhba, Insl3, Insm1, Insm2, Insrr, Intu, Iqsec1, Irak3, Irf4, Irf5, Irf8, Irs1, Irs4, Irx1, Irx2, Irx3, Irx4, Irx5, Irx6, Isl1, Isl2, Islr2, Itga7,
Itga8, Itgb4, Itgb8, Jag2, Jph1, Jph2, Jph3, Jun, Kazald1, Kbtbd11, Kcnb1, Kcnc1, Kcnc2, Kcnc4, Kcnd2, Kcne3, Kcnf1, Kcng1, Kcng4, Kcnh1, Kcnh3, Kcnh5, Kcnh6, Kcnh8, Kcnip1,
Kcnj1, Kcnj10, Kcnj3, Kcnj9, Kcnk10, Kcnk12, Kcnk13, Kcnk15, Kcnk2, Kcnk4, Kcnk9, Kcnmb4, Kcnq4, Kcnq5, Kcns1, Kcnt1, Kctd1, Kctd15, Kdelr3, Khdrbs2, Kif1a, Mpp1, Kif21a, Kif26a, Kif26b,
Kirrel3, Kiss1r, Klc2, Klc3, Klhdc8a, Klhl14, Klhl17, Klhl29, Klhl30, Klhl31, Klhl33, Klhl35, Mafa, Klrg2, Kpna7, Kremen2, Krt1, Krt19, Krtap5-1, L3mbtl3, L3mbtl4, Lad1, Laptm4b, Lats2, Lbh,
Lbx1, Lbx2, Nrl, Lef1, Leprotl1, Lfng, Lgi3, Lgr5, Lgr6, Lhfpl2, Lhfpl4, Lhx1, Lhx2, Lhx3, Lhx4, Lhx5, Lhx6, Lhx8, Lhx9, Lims2, Lin28b, Lin7a, Lingo3, Tbx1, Llgl1,
Lmna, Lmo1, Lmo4, Lmx1a, Lmx1b, Loxl1, Lpar3, Lpin2, Lrrn4, Lrfn3, Lrfn5, Lrg1, Lrguk, Lrp3, Lrp4, Lrp8, Lrrc10, Lrrc26, Lrrc3, Lrrc32, Lrrc4, Lrrc4b, Lrrk2, Lrrtm1, Lrrtm3,
Lrtm2, Lsm14b, Lsm2, Lsr, Lta, Ltb, Ltbp3, Ly6h, Lyl1, Lypd1, Lypd3, Lzts2, M6pr, Mab21l1, Mael, Maf, Mafb, Mal, Maml3, Mamld1, Man1c1, Map3k5, Map3k8, Map6d1, Mapk11,
Mapk13, Mapk15, Mapk6, Mapk8ip2, Mapkapk2, Ebf3, Mapt, Marcks, Mark1, Marveld3, Mast1, Mast3, Mast4, Matk, Mctp1, Mdfi, Mdga1, Mdga2, Med12l, Mef2c, Megf11, Meis1, Meis2, Meis3, Mest,
Metrnl, Mettl3, Mex3b, Mex3d, Mid2, Mixl1, Mkrn3, Mkx, Mllt3, Mlph, Mmp15, Mmp24, Mmp28, Mmp9, Mn1, Mnx1, Mocos, Mogat1, Mogat2, Moxd1, Mpp3, Mpst, Mrc2, Mrps23, Msi1,
Msrb3, Msx1, Mtmr10, Mtus2, Muc1, Mxi1, Myb, Myh3, Myl4, Mylk2, Myo10, Myo5b, Myo7a, Myog, Myrip, N4bp2l1, Nab1, Nags, Nans, Nat8l, Ncan, Ncf1, Nckap5, Nebl, Nefh,
Nefm, Nek9, Nell2, Nenf, Nes, Neto1, Neto2, Neurl1b, Neurl3, Neurod1, Neurod2, Neurod6, Neurog1, Neurog2, Neurog3, Nexn, Nfatc1, Nfatc2, Nfia, Nfil3, Nfix, Nfkb1, Nherf2, Nhlh2, Nhlrc4,
Nipal2, Nipal4, Nkapl, Nkd1, Nkd2, Nkpd1, Nkx2-1, Nkx2-2, Nkx2-3, Nkx2-4, Nkx2-5, Nkx2-6, Nkx3-1, Nkx3-2, Nkx6-1, Nkx6-2, Nkx6-3, Nmbr, Nme5, Nmnat2, Nms, Nog, Myc, Nos2, Noto,
Noxa1, Npas2, Npas3, Npas4, Npbwr1, Nphs2, Nppc, Nptx1, Npy2r, Nr2e1, Nr2f1, Nr2f2, Nr4a2, Nr4a3, Nr5a1, Nr5a2, Nrarp, Nrbp2, Nrcam, Nrn1, Nrp1, Nrp2, Nrxn1, Ntf3, Ntn4,
Ntng1, Ntng2, Ntrk2, Ntsr2, Nudt14, Nxph1, Nxph4, Nyx, Obscn, Obsl1, Oc90, Ocln, Olfm1, Olig2, Olig3, Onecut1, Onecut2, Onecut3, Ooep, Opalin, Oprd1, Osbpl5, Osbpl6, Osbpl7, Osr1,
Osr2, Otop1, Otp, Otx1, Ovol2, Oxtr, Pabpn1l, Pacsin3, Pak6, Panx2, Pappa, Paqr4, Pard3b, Parp6, Parp8, Pax1, Pax2, Pax3, Pax5, Pax6, Pax7, Pax8, Pax9, Pcdh1, Pcdh10,
Pcdh17, Pcdh19, Pcdh8, Pcdh9, Pcdha1, Pcdha12, Pcdha5, Pcdhb11, Pcdhb12, Pcdhb2, Pcdhb5, Pcdhb7, Pcdhga11, Pcdhgb2, Pcdhgb5, Pcdhgb6, Pck1, Pcnp, Pcsk5, Pdcd2, Pde10a, Pde1c, Pde4a, Pde6b, Pde8b,
Pdgfb, Pdgfra, Pdia5, Pdlim2, Pdlim4, Pdx1, Pdyn, Pear1, Pebp4, Peg10, Peli2, Penk, Per2, Perp, Pex10, Pfkfb3, Pfn3, Pglyrp2, Pgm1, Pgm5, Phf19, Phldb1, Phldb3, Phospho1, Phox2a,
Phox2b, Pi16, Pigm, Pitx1, Pitx2, Pkib, Pklr, Pknox2, Plcl1, Pld5, Plec, Plek2, Plekhg4, Plekhh1, Plekhh3, Plekho1, Plin5, Plk5, Plvap, Plxdc2, Plxna2, Plxnc1, Plxnd1, Pmfbp1, Pnmt,
Poll, Popdc1, Popdc3, Pou3f2, Pou3f3, Pou4f1, Pou4f2, Pou4f3, Pou6f1, Ppara, Ppargc1a, Ppargc1b, Ppfia2, Ppm1h, Ppm1l, Ppp1r14c, Ppp1r16b, Ppp1r1b, Ppp1r3g, Ppp1r9a, Ppp1r9b, Ppp2r2c, Ppp4r4, Ppt2, Prdm12,
Prdm13, Prdm16, Prdm6, Prdm8, Prdm9, Prickle1, Prima1, Prkag3, Prkar2b, Prkca, Prkcd, Prkce, Prkcq, Prkd1, Rax, Prlhr, Prmt8, Prom1, Prox1, Prph, Prr15, Prr18, Prr7, Prrt1, Prrx1,
Prss2, Psd, Psd4, Psmb11, Psrc1, Ptch1, Ptf1a, Ptger4, Ptgis, Ptgs1, Pth1r, Pth2, Pth2r, Ptpn14, Ptpn18, Ptprb, Ptprs, Ptprt, Ptpru, Pus7l, Pmp22, Qrfp, Rab11fip4, Rab15, Rab3a,
Rab40b, Rabac1, Rai1, Ramp1, Ramp2, Rap1gap2, Rapgefl1, Rasd1, Rasgef1c, Rasl10b, Rassf5, Rbak, Rbm24, Rbm28, Rbm34, Rbm46, Rbm47, Rbp1, Rbpjl, Rcsd1, Rd3, Rel, Rem1, Rem2, Rest,
Rfx6, Rfx8, Rfxap, Rgl1, Rgl3, Rgmb, Rgs10, Rgs17, Rgs2, Rgs20, Rgs7, Rgs8, Rhbdl3, Rhbg, Rhobtb1, Rimkla, Rimklb, Rims1, Rin3, Cck, Rnf130, Rnf144a, Rnf150, Rnf152, Rnf180,
Rnf207, Rnf217, Rnf220, Robo2, Robo3, Rogdi, Rp1, Rpp21, Rprm, Rprml, Rps10, Rps6ka4, Rps6kl1, Rragd, Rrp1, Rrs1, Rsph6a, Rspo1, Rspo3, Rtbdn, Rtn4rl1, Rtn4rl2, Runx3, Rwdd3, Rxfp3,
Rxra, Rxrg, Ryr2, S1pr5, Sack1g, Sack1h, Sall2, Sall3, Samd14, Sarm1, Satb1, Satb2, Saxo6, Sbk1, Scamp1, Scarf2, Sccpdh, Schip1, Scin, Scml4, Scn5a, Scrt1, Sctr, Scyl1, Sdc1,
Sec13, Sec14l2, Sec22b, Sema3f, Sema4c, Sema5a, Sema5b, Sema6a, Sema6b, Sema6c, Serinc2, Serinc5, Serpina11, Serpine2, Sertad4, Setd7, Sez6, Sfi1, Sfmbt1, Sfmbt2, Sfrp2, Sp5, Sfxn1, Sfxn3, Sgms1,
Sgpp2, Sgsm1, Sh2b2, Sh3bp5, Sh3pxd2b, Sh3rf3, Shank3, Shisa6, Shisa9, Shkbp1, Shmt2, Shox2, Shroom1, Sidt1, Siglec15, Sim1, Sim2, Six1, Six2, Six3, Six6, Ski, Slamf8, Slc10a4, Slc12a5,
Slc15a4, Slc16a10, Slc16a11, Slc16a14, Slc16a8, Slc18a3, Slc19a2, Slc1a6, Slc22a12, Slc22a23, Slc22a3, Slc22a4, Slc22a7, Slc24a2, Slc25a4, Slc2a12, Slc2a13, Slc30a10, Slc32a1, Slc35e4, Slc35f1, Slc39a13, Slc45a3, Slc47a1, Slc47a2,
Slc5a8, Slc67a1, Slc6a1, Slc6a3, Slc6a4, Slc6a5, Slc7a10, Slc7a4, Slc9a2, Slc9a3, Slco5a1, Slfn5, Slfnl1, Slit2, Slit3, Slitrk5, Smox, Smpd3, Smpdl3a, Smug1, Snai1, Sncaip, Sned1, Snrnp48, Sntb1,
Sntg1, Snx20, Sobp, Socs1, Sod3, Sorbs1, Sorbs3, Sorcs3, Sos2, Sost, Sostdc1, Sox1, Sox11, Sox13, Sox14, Sox17, Sox2, Sox21, Sox3, Sox30, Sox4, Sox6, Sox7, Sox8, Sox9,
Sp6, Sp8, Sp9, Spata18, Spata20, Spata3, Spef1, Speg, Sphk1, Spmip8, Spns2, Spock2, Spon1, Sstr1, Sstr2, St3gal1, St3gal6, St6gal1, St6galnac1, St6galnac5, St8sia3, St8sia4, St8sia5, Stac2, Stau2,
Stc2, Stk17b, Ston1, Stox1, Stx11, Stxbp5, Stxbp5l, Stxbp6, Styk1, Susd3, Susd4, Susd5, Sv2c, Syde2, Syf2, Syne2, Synpo, Sypl2, Syt13, Syt17, Syt2, Syt6, Syt7, Tacr1, Tacstd2,
Tada1, Tal1, Tasp1, Tbc1d1, Tbc1d16, Tbc1d30, Tbc1d4, Tbc1d9, Tbkbp1, Tbr1, Tbx15, Tbx18, Tbx2, Tbx20, Tbx21, Tbx4, Tbx5, Tbxa2r, Tbxas1, Tcf12, Tcf21, Tchh, Tdrd5, Tdrd7, Tead3,
Tektl1, Tet3, Tgfb1i1, Tgfb2, Thbd, Thsd1, Thsd4, Thsd7b, Timp2, Timp3, Tinagl1, Tlr9, Tlx1, Tlx3, Tm4sf1, Tmeff2, Tmem121, Tmem125, Tmem132a, Tmem132c, Tmem132e, Tmem151a, Tmem151b, Tmem163, Tmem198,
Tmem221, Tmem278, Tmem54, Tmem59l, Tmem63a, Tmod2, Tmprss9, Tmtc2, Tnfaip2, Tnfrsf13b, Tnfrsf13c, Tnfrsf18, Tnfrsf25, Tnfsf11, Tnik, Tnxb, Tor2a, Tox2, Tox3, Tpp1, Tppp, Tppp3, Trabd, Traf5, Trib2,
Trim14, Trim17, Trim35, Trim36, Trim67, Trim75, Trio, Triobp, Trpc4, Tsga13, Tshz3, Tspan12, Tspan5, Ttc39a, Ttc39c, Ttc9, Ttc9b, Ttll6, Tulp1, Tulp4, Twist1, Twist2, Ubb, Ube2l6, Ube2ql1,
Ubtd2, Ubxn8, Ucn, Ucp3, Uhrf2, Ulk4, Unc45b, Unc5a, Unc5b, Unc5c, Unc80, Uncx, Use1, Ush1g, Usp10, Usp35, Usp44, Ust, Uts2r, Vash2, Vax1, Vgf, Vgll2, Vldlr, Vps37d,
Vsig8, Vsnl1, Vstm2b, Vwa5b2, Vwc2, Whrn, Wipf3, Wiz, Wls, Wnk2, Wnk4, Wnt1, Wnt10a, Wnt10b, Wnt11, Wnt2, Wnt2b, Wnt3, Wnt3a, Wnt5a, Wnt6, Wnt7b, Wnt8a, Wnt8b, Wnt9a,
Wnt9b, Wt1, Xkr4, Zbtb16, Zbtb33, Zdhhc14, Zdhhc22, Zeb2, Zfhx3, Zfhx4, Zfp30, Zfp92, Zfpm1, Zfpm2, Zfr2, Zhx2, Zic1, Zic2, Zic4, Zmiz1, Zmynd15, Zscan2, Zswim6

Study: PMID:27294783
